PMC6771146 F3a
Homo sapiens, Enrichr library PFOCR Pathways 2023

Study: PMC6771146
Set type: genes read from a pathway figure of a published paper
Resource: https://pfocr.wikipathways.org/

Genes (13):
CREBBP EP300 EP400 HCFC1 KMT2D MED12 MED13L NCOA6 SETD1A SETD1B SMARCA2 SMARCA4 SRRM2
